microRNA set: negative regulation of inflammatory response (GO:0050728)
Species: Homo sapiens
Database: miEAA, GO Annotations indirect mature

microRNAs (1070):
hsa-miR-548d-5p, hsa-miR-7106-5p, hsa-miR-4756-5p, hsa-miR-520e-3p, hsa-miR-7111-5p, hsa-miR-4761-5p, hsa-miR-1295b-5p, hsa-miR-4803, hsa-miR-6071, hsa-miR-4678, hsa-miR-642a-3p, hsa-miR-6867-3p, hsa-miR-574-5p, hsa-miR-6870-3p, hsa-miR-4525, hsa-miR-6510-5p, hsa-miR-3179, hsa-miR-4524b-3p, hsa-miR-4469, hsa-miR-223-3p, hsa-miR-6872-3p, hsa-miR-3681-3p, hsa-miR-6500-5p, hsa-miR-449c-3p, hsa-miR-6728-5p,
hsa-miR-4710, hsa-miR-6077, hsa-miR-4453, hsa-miR-4709-3p, hsa-miR-8076, hsa-miR-4725-3p, hsa-miR-3194-3p, hsa-miR-2054, hsa-miR-374a-5p, hsa-miR-654-5p, hsa-miR-4667-3p, hsa-miR-92a-3p, hsa-miR-193b-3p, hsa-miR-4463, hsa-miR-4300, hsa-miR-4423-5p, hsa-miR-892c-3p, hsa-miR-3152-5p, hsa-miR-409-3p, hsa-miR-661, hsa-miR-4647, hsa-miR-4649-3p, hsa-miR-4700-5p, hsa-miR-4713-5p, hsa-miR-4666a-5p,
hsa-miR-3180-3p, hsa-miR-548x-5p, hsa-miR-216a-5p, hsa-miR-7162-3p, hsa-miR-4693-5p, hsa-miR-1250-3p, hsa-miR-6777-3p, hsa-miR-6740-3p, hsa-miR-545-3p, hsa-miR-4643, hsa-miR-4763-3p, hsa-miR-196a-3p, hsa-miR-6781-3p, hsa-miR-6851-5p, hsa-miR-6799-5p, hsa-miR-632, hsa-miR-302b-3p, hsa-miR-3960, hsa-miR-1264, hsa-miR-485-3p, hsa-miR-586, hsa-miR-3613-5p, hsa-miR-6733-5p, hsa-miR-4690-3p, hsa-miR-128-3p,
hsa-miR-3688-3p, hsa-miR-5590-5p, hsa-miR-4460, hsa-miR-1976, hsa-miR-3659, hsa-miR-4786-5p, hsa-miR-3165, hsa-miR-1293, hsa-miR-548aw, hsa-miR-142-5p, hsa-miR-24-3p, hsa-miR-217-5p, hsa-miR-3190-5p, hsa-miR-526a-5p, hsa-miR-378a-5p, hsa-miR-3622b-3p, hsa-miR-4513, hsa-miR-4645-5p, hsa-miR-6780a-3p, hsa-miR-4661-3p, hsa-miR-27a-5p, hsa-miR-452-5p, hsa-miR-4682, hsa-miR-1298-5p, hsa-miR-6756-3p,
hsa-miR-1227-5p, hsa-miR-6825-5p, hsa-miR-500a-3p, hsa-miR-5581-5p, hsa-miR-155-5p, hsa-miR-548q, hsa-miR-125a-3p, hsa-miR-4740-3p, hsa-let-7d-5p, hsa-miR-374b-5p, hsa-miR-4284, hsa-miR-518d-5p, hsa-miR-4448, hsa-miR-1277-3p, hsa-miR-518b, hsa-miR-4776-3p, hsa-miR-665, hsa-miR-933, hsa-miR-132-3p, hsa-miR-301a-3p, hsa-miR-30e-3p, hsa-miR-498-5p, hsa-miR-5698, hsa-miR-4684-5p, hsa-miR-20a-5p,
hsa-miR-876-3p, hsa-miR-6797-5p, hsa-miR-518c-3p, hsa-miR-3692-5p, hsa-miR-2681-5p, hsa-miR-10a-5p, hsa-miR-484, hsa-miR-4777-5p, hsa-miR-18b-5p, hsa-miR-16-1-3p, hsa-miR-515-3p, hsa-miR-1245b-5p, hsa-miR-6845-5p, hsa-miR-335-5p, hsa-miR-6779-5p, hsa-miR-181c-5p, hsa-miR-545-5p, hsa-miR-340-5p, hsa-miR-4472, hsa-miR-4694-3p, hsa-miR-6733-3p, hsa-miR-377-3p, hsa-miR-4435, hsa-miR-106b-5p, hsa-miR-3121-5p,
hsa-miR-3680-5p, hsa-miR-7854-3p, hsa-miR-5695, hsa-miR-5581-3p, hsa-miR-499a-3p, hsa-miR-5189-5p, hsa-miR-504-3p, hsa-miR-6501-5p, hsa-miR-4735-3p, hsa-miR-6754-3p, hsa-miR-4514, hsa-miR-4697-5p, hsa-let-7b-3p, hsa-miR-5087, hsa-miR-6870-5p, hsa-let-7f-1-3p, hsa-miR-3612, hsa-miR-3665, hsa-miR-380-3p, hsa-miR-197-3p, hsa-miR-194-5p, hsa-miR-329-3p, hsa-miR-7975, hsa-miR-1262, hsa-miR-4747-5p,
hsa-miR-8063, hsa-miR-4708-3p, hsa-miR-4779, hsa-let-7i-5p, hsa-miR-4323, hsa-miR-7108-3p, hsa-miR-629-3p, hsa-miR-5692b, hsa-miR-550b-2-5p, hsa-miR-4722-3p, hsa-miR-5591-5p, hsa-miR-615-3p, hsa-miR-1468-3p, hsa-miR-4798-5p, hsa-miR-493-3p, hsa-miR-3611, hsa-miR-181a-5p, hsa-miR-6893-5p, hsa-miR-2467-3p, hsa-miR-548ay-3p, hsa-miR-1185-1-3p, hsa-miR-3909, hsa-miR-8068, hsa-miR-34a-5p, hsa-miR-508-5p,
hsa-miR-518a-3p, hsa-miR-588, hsa-miR-3692-3p, hsa-miR-561-3p, hsa-miR-513b-5p, hsa-miR-483-3p, hsa-miR-194-3p, hsa-miR-124-3p, hsa-miR-551a, hsa-let-7a-5p, hsa-miR-580-5p, hsa-miR-148a-3p, hsa-miR-5196-5p, hsa-miR-134-5p, hsa-miR-324-5p, hsa-miR-924, hsa-miR-4433a-3p, hsa-miR-4650-3p, hsa-miR-4692, hsa-miR-6756-5p, hsa-miR-6826-3p, hsa-miR-5088-3p, hsa-miR-26b-5p, hsa-miR-6791-5p, hsa-miR-129-5p,
hsa-miR-4659a-5p, hsa-miR-6847-5p, hsa-miR-2276-3p, hsa-miR-1324, hsa-miR-191-5p, hsa-miR-6769a-5p, hsa-miR-373-5p, hsa-miR-342-3p, hsa-miR-7158-3p, hsa-miR-4659b-3p, hsa-miR-1277-5p, hsa-miR-3972, hsa-miR-6795-3p, hsa-miR-23b-5p, hsa-miR-9-3p, hsa-miR-4732-3p, hsa-let-7e-5p, hsa-miR-4478, hsa-miR-25-3p, hsa-miR-3166, hsa-miR-18a-5p, hsa-miR-184, hsa-miR-1207-5p, hsa-miR-2052, hsa-miR-519b-3p,
hsa-miR-6840-3p, hsa-miR-4781-3p, hsa-miR-6849-3p, hsa-miR-99b-5p, hsa-miR-4795-5p, hsa-miR-6739-5p, hsa-miR-23b-3p, hsa-miR-3160-3p, hsa-miR-29c-3p, hsa-miR-4798-3p, hsa-miR-656-5p, hsa-miR-1321, hsa-miR-4748, hsa-miR-6722-5p, hsa-miR-6761-5p, hsa-miR-1285-3p, hsa-miR-5010-3p, hsa-miR-32-5p, hsa-miR-4297, hsa-miR-6790-5p, hsa-miR-766-3p, hsa-miR-130a-5p, hsa-miR-6736-5p, hsa-miR-4751, hsa-miR-627-3p,
hsa-miR-1915-5p, hsa-miR-4742-5p, hsa-miR-6506-5p, hsa-miR-4458, hsa-miR-30d-3p, hsa-miR-3944-5p, hsa-miR-153-5p, hsa-miR-922, hsa-miR-4475, hsa-miR-218-5p, hsa-miR-188-3p, hsa-miR-1290, hsa-miR-186-5p, hsa-miR-3197, hsa-miR-130b-3p, hsa-miR-4291, hsa-miR-4670-3p, hsa-miR-4509, hsa-miR-544a, hsa-miR-140-5p, hsa-miR-4639-3p, hsa-miR-19a-5p, hsa-miR-6759-3p, hsa-miR-4753-3p, hsa-miR-7110-3p,
hsa-miR-625-5p, hsa-miR-6731-5p, hsa-miR-1260b, hsa-miR-5089-5p, hsa-miR-4454, hsa-miR-126-5p, hsa-miR-372-3p, hsa-miR-3074-5p, hsa-miR-6788-5p, hsa-miR-377-5p, hsa-miR-522-5p, hsa-miR-128-1-5p, hsa-miR-6512-3p, hsa-miR-23a-5p, hsa-miR-23c, hsa-miR-4775, hsa-miR-3065-5p, hsa-miR-1287-5p, hsa-miR-365b-5p, hsa-miR-6165, hsa-miR-4487, hsa-miR-373-3p, hsa-miR-888-3p, hsa-miR-516b-5p, hsa-miR-4645-3p,
hsa-miR-1234-3p, hsa-miR-4749-3p, hsa-miR-5011-5p, hsa-miR-6760-5p, hsa-miR-642a-5p, hsa-miR-3136-5p, hsa-miR-7848-3p, hsa-miR-7112-5p, hsa-miR-4768-3p, hsa-miR-4667-5p, hsa-miR-4421, hsa-miR-4755-3p, hsa-miR-141-5p, hsa-miR-4728-5p, hsa-miR-7107-5p, hsa-miR-6734-3p, hsa-miR-154-3p, hsa-miR-19b-2-5p, hsa-miR-4638-5p, hsa-miR-96-5p, hsa-miR-8055, hsa-miR-939-3p, hsa-miR-6790-3p, hsa-miR-4467, hsa-miR-518f-5p,
hsa-miR-6762-5p, hsa-miR-92b-3p, hsa-miR-1910-3p, hsa-miR-4426, hsa-miR-137-3p, hsa-miR-887-5p, hsa-miR-4308, hsa-miR-106a-5p, hsa-miR-6742-3p, hsa-miR-3667-5p, hsa-miR-548as-3p, hsa-miR-7856-5p, hsa-miR-181d-5p, hsa-miR-4538, hsa-miR-101-3p, hsa-miR-6726-5p, hsa-miR-642b-3p, hsa-miR-1343-3p, hsa-miR-590-3p, hsa-miR-3156-3p, hsa-miR-6880-5p, hsa-miR-7113-5p, hsa-miR-5006-5p, hsa-miR-17-3p, hsa-miR-33b-3p,
hsa-miR-4757-5p, hsa-miR-3929, hsa-miR-1-3p, hsa-miR-4480, hsa-miR-7843-5p, hsa-miR-920, hsa-miR-93-5p, hsa-miR-506-3p, hsa-miR-4685-3p, hsa-miR-4465, hsa-miR-3171, hsa-miR-2355-5p, hsa-miR-4729, hsa-miR-375-3p, hsa-miR-3664-5p, hsa-miR-6787-3p, hsa-miR-1343-5p, hsa-miR-2682-3p, hsa-miR-6069, hsa-miR-1304-3p, hsa-miR-4641, hsa-miR-3973, hsa-miR-219a-2-3p, hsa-miR-4486, hsa-miR-6873-5p,
hsa-miR-548av-3p, hsa-miR-3152-3p, hsa-miR-573, hsa-miR-4704-3p, hsa-miR-2278, hsa-miR-27b-3p, hsa-miR-760, hsa-miR-4644, hsa-miR-21-5p, hsa-miR-4666a-3p, hsa-miR-302c-3p, hsa-miR-3670, hsa-miR-6502-3p, hsa-miR-7847-3p, hsa-miR-126-3p, hsa-miR-6089, hsa-miR-98-5p, hsa-miR-3613-3p, hsa-miR-548j-3p, hsa-miR-5700, hsa-miR-4732-5p, hsa-miR-4524a-3p, hsa-miR-362-3p, hsa-miR-130a-3p, hsa-miR-505-5p,
hsa-miR-6720-3p, hsa-miR-3714, hsa-miR-1267, hsa-miR-7977, hsa-miR-6504-3p, hsa-miR-658, hsa-miR-8084, hsa-miR-1827, hsa-miR-324-3p, hsa-miR-151b, hsa-miR-148b-3p, hsa-miR-519a-3p, hsa-miR-185-5p, hsa-miR-4519, hsa-miR-2110, hsa-miR-6771-3p, hsa-miR-4743-3p, hsa-miR-379-3p, hsa-miR-3926, hsa-miR-1302, hsa-miR-337-3p, hsa-miR-127-5p, hsa-miR-4716-5p, hsa-miR-1203, hsa-miR-196b-5p,
hsa-miR-518c-5p, hsa-miR-4796-5p, hsa-let-7g-5p, hsa-miR-33b-5p, hsa-miR-362-5p, hsa-miR-3910, hsa-miR-551b-3p, hsa-miR-4773, hsa-miR-3667-3p, hsa-miR-152-3p, hsa-miR-8089, hsa-miR-6817-3p, hsa-miR-6782-3p, hsa-miR-6785-5p, hsa-miR-122-5p, hsa-miR-181d-3p, hsa-miR-4789-5p, hsa-miR-6855-3p, hsa-miR-6895-5p, hsa-miR-323a-5p, hsa-miR-668-5p, hsa-miR-451b, hsa-miR-4659a-3p, hsa-miR-302f, hsa-miR-3122,
hsa-miR-1285-5p, hsa-miR-299-3p, hsa-miR-6884-5p, hsa-miR-3127-3p, hsa-miR-3941, hsa-miR-556-5p, hsa-miR-4739, hsa-miR-520d-5p, hsa-miR-519e-5p, hsa-miR-4488, hsa-miR-877-3p, hsa-miR-4268, hsa-miR-4309, hsa-miR-186-3p, hsa-miR-384, hsa-miR-4313, hsa-miR-486-3p, hsa-miR-6892-3p, hsa-miR-143-3p, hsa-miR-150-5p, hsa-miR-758-3p, hsa-miR-6747-3p, hsa-miR-6875-3p, hsa-miR-3176, hsa-miR-3150a-3p,
hsa-miR-381-3p, hsa-miR-526b-3p, hsa-miR-501-5p, hsa-miR-518f-3p, hsa-miR-4651, hsa-miR-6808-5p, hsa-miR-30b-3p, hsa-miR-6742-5p, hsa-miR-1258, hsa-miR-3675-3p, hsa-miR-6831-5p, hsa-miR-5571-3p, hsa-miR-6878-3p, hsa-miR-616-5p, hsa-miR-6878-5p, hsa-miR-9-5p, hsa-miR-6848-3p, hsa-miR-6507-5p, hsa-miR-519c-3p, hsa-let-7a-3p, hsa-miR-3658, hsa-miR-25-5p, hsa-miR-30b-5p, hsa-miR-548aj-3p, hsa-let-7b-5p,
hsa-miR-6780b-5p, hsa-miR-151a-5p, hsa-miR-1202, hsa-miR-519a-5p, hsa-miR-141-3p, hsa-miR-769-3p, hsa-miR-8077, hsa-miR-491-5p, hsa-miR-3187-5p, hsa-miR-1912-3p, hsa-miR-466, hsa-miR-6832-5p, hsa-miR-548aq-3p, hsa-miR-4500, hsa-miR-1265, hsa-miR-4789-3p, hsa-miR-541-3p, hsa-miR-6131, hsa-miR-4735-5p, hsa-miR-4439, hsa-miR-214-5p, hsa-miR-130b-5p, hsa-miR-485-5p, hsa-miR-3689b-3p, hsa-miR-558,
hsa-miR-6805-3p, hsa-miR-548ap-3p, hsa-miR-6807-3p, hsa-miR-199a-5p, hsa-miR-520f-3p, hsa-miR-3192-3p, hsa-miR-524-5p, hsa-miR-548aj-5p, hsa-miR-4668-3p, hsa-miR-3185, hsa-miR-4505, hsa-miR-1911-3p, hsa-miR-99a-5p, hsa-miR-4276, hsa-miR-219b-3p, hsa-miR-6830-3p, hsa-miR-6864-3p, hsa-miR-520g-5p, hsa-miR-372-5p, hsa-miR-3934-5p, hsa-miR-519c-5p, hsa-miR-510-3p, hsa-miR-7111-3p, hsa-miR-7110-5p, hsa-miR-5685,
hsa-miR-6783-5p, hsa-miR-3065-3p, hsa-miR-20b-5p, hsa-miR-6881-3p, hsa-miR-548ah-3p, hsa-miR-3198, hsa-miR-6836-3p, hsa-miR-4455, hsa-miR-22-3p, hsa-miR-7151-3p, hsa-miR-590-5p, hsa-miR-3616-5p, hsa-miR-151a-3p, hsa-miR-195-5p, hsa-miR-1224-3p, hsa-miR-654-3p, hsa-miR-3202, hsa-miR-4714-5p, hsa-miR-3180, hsa-miR-670-3p, hsa-miR-125b-5p, hsa-miR-4508, hsa-miR-371b-5p, hsa-miR-4318, hsa-miR-200c-3p,
hsa-miR-3167, hsa-miR-4257, hsa-let-7f-5p, hsa-miR-149-5p, hsa-miR-4288, hsa-miR-7154-3p, hsa-miR-4293, hsa-miR-6736-3p, hsa-miR-211-5p, hsa-miR-6783-3p, hsa-miR-4695-5p, hsa-miR-892a, hsa-miR-619-5p, hsa-miR-4683, hsa-miR-518e-5p, hsa-miR-3689d, hsa-miR-1233-5p, hsa-miR-1246, hsa-miR-6816-5p, hsa-miR-383-5p, hsa-miR-6752-5p, hsa-miR-4456, hsa-miR-331-5p, hsa-miR-4327, hsa-miR-520c-3p,
hsa-miR-98-3p, hsa-miR-4287, hsa-miR-4427, hsa-miR-3622a-3p, hsa-miR-8485, hsa-miR-149-3p, hsa-miR-539-3p, hsa-miR-429, hsa-miR-6784-5p, hsa-miR-15a-5p, hsa-miR-487a-3p, hsa-miR-335-3p, hsa-miR-8064, hsa-miR-6754-5p, hsa-miR-6516-5p, hsa-miR-548am-3p, hsa-miR-3927-3p, hsa-miR-8072, hsa-miR-649, hsa-miR-6720-5p, hsa-miR-221-3p, hsa-miR-6887-3p, hsa-miR-664a-5p, hsa-miR-3652, hsa-miR-369-3p,
hsa-miR-6796-5p, hsa-miR-29b-3p, hsa-miR-4530, hsa-miR-192-3p, hsa-miR-192-5p, hsa-miR-3182, hsa-miR-6842-3p, hsa-miR-764, hsa-miR-6757-5p, hsa-miR-100-5p, hsa-miR-4668-5p, hsa-miR-4424, hsa-miR-939-5p, hsa-miR-6727-3p, hsa-miR-6804-3p, hsa-miR-4763-5p, hsa-miR-4701-5p, hsa-miR-367-3p, hsa-miR-7113-3p, hsa-miR-1272, hsa-miR-3199, hsa-miR-4298, hsa-miR-2113, hsa-miR-3151-5p, hsa-miR-452-3p,
hsa-miR-339-5p, hsa-miR-3685, hsa-miR-135a-5p, hsa-miR-1289, hsa-miR-107, hsa-miR-153-3p, hsa-miR-3158-5p, hsa-miR-450a-1-3p, hsa-miR-5100, hsa-miR-6867-5p, hsa-miR-423-3p, hsa-miR-4286, hsa-miR-144-3p, hsa-miR-4673, hsa-miR-643, hsa-miR-499b-3p, hsa-miR-548s, hsa-miR-6769a-3p, hsa-miR-190a-3p, hsa-miR-1275, hsa-miR-4632-5p, hsa-miR-202-5p, hsa-miR-8052, hsa-miR-4701-3p, hsa-miR-4699-3p,
hsa-miR-3175, hsa-miR-5090, hsa-miR-27a-3p, hsa-miR-3130-3p, hsa-miR-340-3p, hsa-miR-26a-1-3p, hsa-miR-6873-3p, hsa-miR-298, hsa-miR-548f-5p, hsa-miR-3689a-3p, hsa-miR-676-5p, hsa-miR-1913, hsa-miR-448, hsa-miR-6821-3p, hsa-miR-4750-3p, hsa-miR-4528, hsa-miR-6848-5p, hsa-miR-503-3p, hsa-miR-4438, hsa-miR-4499, hsa-miR-4762-3p, hsa-miR-20a-3p, hsa-miR-6791-3p, hsa-miR-4698, hsa-miR-518e-3p,
hsa-miR-647, hsa-miR-4451, hsa-miR-6843-3p, hsa-miR-302a-3p, hsa-miR-302e, hsa-miR-6888-5p, hsa-miR-519d-5p, hsa-miR-8086, hsa-miR-7843-3p, hsa-miR-4326, hsa-miR-544b, hsa-miR-3925-3p, hsa-miR-876-5p, hsa-miR-6730-3p, hsa-miR-331-3p, hsa-miR-3140-5p, hsa-miR-6804-5p, hsa-miR-5708, hsa-miR-454-3p, hsa-miR-205-3p, hsa-miR-3117-3p, hsa-miR-3118, hsa-miR-3663-3p, hsa-miR-32-3p, hsa-miR-509-3p,
hsa-miR-873-5p, hsa-miR-383-3p, hsa-miR-6499-3p, hsa-miR-608, hsa-miR-19a-3p, hsa-miR-518d-3p, hsa-miR-515-5p, hsa-miR-6852-5p, hsa-miR-3666, hsa-miR-6894-5p, hsa-miR-1200, hsa-miR-4744, hsa-miR-4717-3p, hsa-miR-605-5p, hsa-miR-514a-5p, hsa-miR-6869-5p, hsa-miR-3120-5p, hsa-miR-206, hsa-miR-4794, hsa-miR-765, hsa-miR-6836-5p, hsa-miR-200b-3p, hsa-miR-211-3p, hsa-miR-93-3p, hsa-miR-6829-3p,
hsa-miR-6865-3p, hsa-miR-3674, hsa-miR-410-3p, hsa-miR-1273h-5p, hsa-miR-4659b-5p, hsa-miR-338-3p, hsa-miR-4295, hsa-miR-6837-3p, hsa-miR-548g-5p, hsa-miR-3913-5p, hsa-miR-650, hsa-miR-3663-5p, hsa-miR-4430, hsa-miR-9500, hsa-miR-3918, hsa-miR-215-5p, hsa-miR-7160-5p, hsa-miR-6132, hsa-miR-301b-3p, hsa-miR-494-3p, hsa-miR-5582-3p, hsa-miR-5691, hsa-miR-6763-5p, hsa-miR-17-5p, hsa-miR-6732-5p,
hsa-miR-128-2-5p, hsa-miR-675-5p, hsa-miR-1227-3p, hsa-miR-5589-5p, hsa-miR-877-5p, hsa-miR-26a-5p, hsa-miR-16-5p, hsa-miR-23a-3p, hsa-miR-4696, hsa-miR-33a-3p, hsa-miR-6513-5p, hsa-miR-1179, hsa-miR-889-3p, hsa-miR-7109-3p, hsa-miR-1288-5p, hsa-miR-216a-3p, hsa-miR-4306, hsa-miR-4330, hsa-miR-30c-2-3p, hsa-miR-4436b-3p, hsa-miR-520d-3p, hsa-miR-4258, hsa-miR-6852-3p, hsa-miR-3977, hsa-miR-4722-5p,
hsa-miR-30a-5p, hsa-miR-663a, hsa-miR-6833-3p, hsa-miR-203b-3p, hsa-miR-1292-3p, hsa-miR-6718-5p, hsa-miR-7-2-3p, hsa-miR-5590-3p, hsa-miR-1248, hsa-miR-302d-3p, hsa-miR-1287-3p, hsa-miR-412-3p, hsa-miR-10b-5p, hsa-miR-2276-5p, hsa-miR-605-3p, hsa-miR-520b-3p, hsa-miR-5190, hsa-miR-3679-3p, hsa-miR-30a-3p, hsa-miR-4256, hsa-miR-4259, hsa-miR-30c-1-3p, hsa-miR-4731-5p, hsa-let-7c-5p, hsa-miR-646,
hsa-miR-656-3p, hsa-miR-4633-3p, hsa-miR-6744-3p, hsa-miR-6827-3p, hsa-miR-1251-5p, hsa-miR-4764-5p, hsa-miR-520c-5p, hsa-miR-548ae-3p, hsa-miR-19b-1-5p, hsa-miR-4294, hsa-miR-4279, hsa-miR-6811-3p, hsa-miR-5093, hsa-miR-519e-3p, hsa-miR-548aa, hsa-miR-4271, hsa-miR-3187-3p, hsa-miR-3689c, hsa-miR-1182, hsa-miR-6735-5p, hsa-miR-411-3p, hsa-miR-212-3p, hsa-miR-1237-3p, hsa-miR-29a-3p, hsa-miR-505-3p,
hsa-miR-6741-5p, hsa-let-7f-2-3p, hsa-miR-5010-5p, hsa-miR-140-3p, hsa-miR-4774-3p, hsa-miR-6081, hsa-miR-3153, hsa-miR-449b-3p, hsa-miR-3672, hsa-miR-622, hsa-miR-613, hsa-miR-371a-5p, hsa-miR-199a-3p, hsa-miR-3671, hsa-miR-4772-3p, hsa-miR-6857-3p, hsa-miR-1205, hsa-miR-1908-5p, hsa-miR-6501-3p, hsa-miR-3196, hsa-miR-488-3p, hsa-miR-365a-5p, hsa-miR-4252, hsa-miR-4301, hsa-miR-5693,
hsa-miR-1305, hsa-miR-612, hsa-miR-4292, hsa-miR-6845-3p, hsa-miR-657, hsa-miR-6883-5p, hsa-miR-519b-5p, hsa-miR-4665-5p, hsa-miR-6765-5p, hsa-miR-3133, hsa-miR-526b-5p, hsa-miR-1297, hsa-miR-610, hsa-miR-4512, hsa-miR-550b-3p, hsa-miR-431-5p, hsa-miR-3646, hsa-miR-6745, hsa-miR-944, hsa-miR-4441, hsa-miR-512-3p, hsa-miR-92a-2-5p, hsa-miR-8070, hsa-miR-363-5p, hsa-miR-651-5p,
hsa-miR-4725-5p, hsa-miR-455-3p, hsa-miR-450b-3p, hsa-miR-4464, hsa-miR-942-5p, hsa-miR-6860, hsa-miR-6514-3p, hsa-miR-198, hsa-miR-4768-5p, hsa-miR-744-3p, hsa-miR-135b-5p, hsa-miR-874-5p, hsa-miR-6871-3p, hsa-miR-3662, hsa-miR-6846-5p, hsa-miR-548c-3p, hsa-miR-346, hsa-miR-548x-3p, hsa-miR-6728-3p, hsa-miR-4443, hsa-miR-6765-3p, hsa-miR-6780a-5p, hsa-miR-6086, hsa-miR-145-5p, hsa-miR-552-3p,
hsa-miR-6766-5p, hsa-miR-4537, hsa-miR-5692c, hsa-miR-2467-5p, hsa-miR-4658, hsa-miR-624-3p, hsa-miR-8071, hsa-miR-6775-5p, hsa-miR-514b-3p, hsa-miR-1178-5p, hsa-miR-367-5p, hsa-miR-6772-3p, hsa-miR-125a-5p, hsa-miR-5580-5p, hsa-miR-1245a, hsa-miR-1225-3p, hsa-miR-4324, hsa-miR-4447, hsa-miR-7702, hsa-miR-182-5p, hsa-miR-6832-3p, hsa-miR-328-3p, hsa-miR-5580-3p, hsa-miR-4676-3p, hsa-miR-103a-3p,
hsa-miR-7152-5p, hsa-miR-511-3p, hsa-miR-203b-5p, hsa-miR-3142, hsa-miR-1237-5p, hsa-miR-4804-5p, hsa-miR-4483, hsa-miR-376c-3p, hsa-miR-7-5p, hsa-miR-504-5p, hsa-miR-6778-3p, hsa-miR-3922-3p, hsa-miR-519d-3p, hsa-miR-4699-5p, hsa-miR-3135b, hsa-miR-138-5p, hsa-miR-6134, hsa-miR-3126-3p, hsa-miR-6856-3p, hsa-miR-4695-3p, hsa-miR-520h, hsa-miR-7-1-3p, hsa-miR-6721-5p, hsa-miR-4536-5p, hsa-miR-523-5p,
hsa-miR-4485-5p, hsa-miR-1236-3p, hsa-miR-6888-3p, hsa-miR-33a-5p, hsa-miR-607, hsa-miR-6778-5p, hsa-miR-4325, hsa-miR-640, hsa-miR-4635, hsa-miR-511-5p, hsa-miR-5787, hsa-miR-1228-3p, hsa-miR-548t-3p, hsa-miR-6807-5p, hsa-miR-6731-3p, hsa-miR-6748-5p, hsa-miR-19b-3p, hsa-miR-496, hsa-miR-581, hsa-miR-1207-3p, hsa-miR-5692a, hsa-miR-1306-5p, hsa-miR-6871-5p, hsa-miR-210-3p, hsa-miR-6842-5p,
hsa-miR-4634, hsa-miR-4495, hsa-miR-659-5p, hsa-miR-520g-3p, hsa-miR-3938, hsa-miR-4723-5p, hsa-miR-500a-5p, hsa-miR-6769b-5p, hsa-miR-621, hsa-miR-1249-5p, hsa-miR-3924, hsa-miR-3614-5p, hsa-miR-548at-3p, hsa-miR-514a-3p, hsa-miR-320a-3p, hsa-miR-660-3p, hsa-miR-15b-5p, hsa-miR-5684, hsa-miR-3178, hsa-miR-181b-5p, hsa-miR-6879-5p, hsa-miR-1197, hsa-miR-5011-3p, hsa-miR-1185-2-3p, hsa-miR-506-5p,
hsa-miR-3943, hsa-miR-4270, hsa-miR-5699-3p, hsa-miR-603, hsa-miR-744-5p, hsa-miR-520a-3p, hsa-miR-6890-3p, hsa-miR-940, hsa-miR-5680, hsa-miR-4669, hsa-miR-4648, hsa-miR-4662b, hsa-miR-300, hsa-miR-1184, hsa-miR-143-5p, hsa-miR-4786-3p, hsa-miR-6753-5p, hsa-miR-296-3p, hsa-miR-8085, hsa-miR-6511a-5p
